Organism: Mus musculus
Source: MSigDB 2026.2.Mm, GO biological process

Members (31):
Mir92-2 Aurkb Mif Il10 Mir18b Mir92-1 Mir363 Myc Fnip1 Mir19b-1 Cd24a Ormdl3 Bax Mir106b Cd74 Mir19b-2 Mir106a Lyn Mir20b Mir93 Cd44 Hsh2d Ada Bcl10 Foxp1
Il2 Noc2l Pten Bcl2a1a Slc39a10 Irs2

Gene list: GOBP_REGULATION_OF_B_CELL_APOPTOTIC_PROCESS
regulation of B cell apoptotic process
Exact source: GO:0002902
